# telomere cap complex

Organism: Bos taurus
Source: Gene Ontology annotations
Aspect: cellular component
Evidence codes: IEA electronic annotation

A complex of DNA and protein located at the end of a linear chromosome that protects and stabilizes a linear chromosome.

Genes annotated directly (1):
- TERF2 (telomeric repeat binding factor 2): part of, IEA

Further genes annotated to more specific terms (9):
- ACD (ACD shelterin complex subunit and telomerase recruitment factor)
- CTC1 (CST telomere replication complex component 1)
- POT1 (protection of telomeres 1)
- STN1 (STN1 subunit of CST complex)
- TEN1 (TEN1 subunit of CST complex)
- TERB1 (telomere repeat binding bouquet formation protein 1)
- TERF1 (telomeric repeat binding factor 1)
- TERF2IP (TERF2 interacting protein)
- TINF2 (TERF1 interacting nuclear factor 2)

Identifier: GO:0000782
Parent terms: is a protein-DNA complex; part of chromosome, telomeric repeat region
Child terms with annotated genes: nuclear telomere cap complex (10)
